Organism: Homo sapiens
Source: Enrichr library Elsevier Pathway Collection
Set type: genes taking part in a curated pathway
Resource: http://www.transgene.ru/disease-pathways/

Genes (11):
ACVR1B, ACVR2A, ACVR2B, CGA, FOXL2, FSHB, FST, GNRHR, SMAD2, SMAD3, SMAD4

Gene list: Activin, Inhibin and Follistatin Action on Pituitary Gland
